Organism: Mus musculus
Source: MSigDB 2026.2.Mm, Mammalian Phenotype Ontology

Members (29):
Adcy8, Akap5, Atad1, C1ql1, Caly, Camk2a, Cd247, Cnr1, Dagla, Dgkg, Dpysl5, Drd2, Gnaq, Gria1, Gria2, Grid2, Grin2b, Lepr, Nlgn3, Nos1, Park7, Pick1, Plat, Ppp1r9b, Prkacb,
Rarb, Ryr3, Sorcs3, Spred1

Gene set: MP_ABSENT_LONG_TERM_DEPRESSION
lack of the normal, persistent activity-dependent decrease in synaptic efficacy between neurons, often following slow, weak stimulation of CA1 neurons
Exact source: MP:0001899
